Organism: Pseudomonas aeruginosa PAO1
Source: Gene Ontology annotations
Aspect: molecular function
Evidence codes: IDA direct assay

Genes annotated directly (2):
- dgcB: enables, IDA PMID:17951379
- dgcA: enables, IDA PMID:17951379

GO term: dimethylglycine dehydrogenase activity
Catalysis of the reaction: N,N-dimethylglycine + electron-transfer flavoprotein + H2O = sarcosine + formaldehyde + reduced electron-transfer flavoprotein.
Identifier: GO:0047865
Parent terms: is a oxidoreductase activity, acting on the CH-NH group of donors, flavin as acceptor
